# negative regulation of myofibroblast differentiation

Organism: Homo sapiens
Source: miEAA, miRPathDB GO Biological process mature

microRNAs (9):
hsa-miR-130b-3p, hsa-miR-155-5p, hsa-miR-182-5p, hsa-miR-21-5p, hsa-miR-26a-5p, hsa-miR-4720-3p, hsa-miR-4804-3p, hsa-miR-590-5p, hsa-miR-93-5p
